Transcription factor: CRX (cone-rod homeobox)
Species: Homo sapiens
Database: ChEA3 tissue library, other lower GI
Content: genes co-expressed with the factor in samples of this tissue

Co-expressed genes (300):
C15orf40, SNX22, TSLIG3C, NSRP1, CWF19L2, WDR31, CA5A, SDCCAG8, ZBTB8B, UPF2, TMEM192, RASGRP3, ANKS3, GFOD2, GDPGP1, SFI1, NMT2, MPHOSPH8, NRDE2, ZRSR2, TRAPPC2, CNR2, AIRIM, AL354828.1, CMB9-22P13.1,
GNPTG, CSF2RA, ZNF7, POLR2J3, ORC6, NUBPL, RP5-1187M17.10, EIF5B, DOCK8-AS1, LARP1B, TLCD2, KNOP1, HINFP, SLC35E3, RP4-701O16.5, ZNF665, WDR70, DISP2, CEP104, ZBTB8A, GIGYF2, MGC2752, CHAF1B, CFAP251, ELAVL1,
SYAP1, NANOG, FTLP6, HMGB1P5, GARRE1, ECI1, RSPH3, LRTOMT, STAG3L2, RPL32P3, P2RX5-TAX1BP3, XPNPEP3, NMNAT1, PIDD1, TRAPPC5, ANKRD11, DDX27, ECD, CERS5, DYNC1I2, METTL2B, KCNK6, SLC36A2, SCAND2P, STPG1,
C5AR2, RSRC2, TRIM72, MTDH, ZDHHC24, COPS7B, PEX26, TBX6, SFSWAP, AHI1, GOSR1, DHRS7B, DFFA, DDX46, EMX2, ZNF556, ERICH1, CWC25, FRG1HP, RSBN1L, XRRA1, DNAJC7, MORN3, IHO1, DDX50P1,
CATSPERG, GATD1, RASEF, SAG, MITD1, AP006285.1, AP006285.2, SYF2, AC012454.4, DLEC1, EIF2S2, WDR93, SLC35E1, PRXL2C, ADAMTS6, ZC3H13, EBPL, HNRNPM, EMC3-AS1, CFAP157, TRUB2, INO80B, FRMPD1, PPP5D1P, PFDN1,
CDHR4, METAP2, ACOT9, NEK8, DNAAF1, ZNF766, ABCF1, GPR12, MCF2L2, DNAAF4, PTGES3L, DAND5, FAM133B, EFNA4, RAB13, TMEM134, DMKN, RNPC3, CD200, MAPK8IP2, LIN52, TMA7, LRG1, MAPK9, CCDC174,
PRP4K, SOX4, GTF2IRD2, BBOF1, RSRC1, FBXL18, GEMIN6, NUDT17, BRD3, CIRSR, HRK, SNRNP27, YIPF4, RP11-566K19.12, DPH1, KIN, LDLRAD2, FBXO27, NMT1, DYNC2I1, GBP1P1, NKAP, SELENOS, DENND6B, ZNF8,
ATP5ME, MPLKIP, ZMYND8, MRPL1, ZNF554, TUBGCP2, TBCA, SMARCA4, POLR1C, PIGX, CETN2, YTHDC1, LTBR, SLC19A4P, PHACTR4, TRIM73, SH2D3A, NARF, ORAI2, RAD51C, AP1M1, HMGB1P39, RPAIN, AC073065.3, SEM1,
BRD4, PUM3, OPA3, CEBPZ, MTG2, TMA16, VASH2, SLC27A5, CMTM7, CABYR, FAM221A, TTC16, CCL14, MESD, MTCO2P22, ARHGAP8, IFT122, MMACHC, MAGI1, TMEM145, PLIN5, TRIM16L, AFMID, MTFMT, PSENEN,
SYTL1, FBXO36, CFDP1, RP11-229P13.2, USHBP1, ZNF506, SLC25A35, ATP5IF1, RAD9A, TPPP3, GADD45GIP1, SPOUT1, CICP27, TCF25, TERF2, NDUFA3, PIF1, RP11-468E2.4, RFC1, FHAD1, AC110926.4, CFAP97D1, ZNF791, RPL7L1, RAD51D,
CCDC34, MED19, SPRYD4, TSLIG1, CFAP276, ZNF157, CHST12, NDUFV3, TMCO1, OST4, SIRT5, PI4KB, KIF6, POLN, CCDC24, C12orf43, EIF4E2, RP11-124D2.7, RP11-286N22.8, TRMT10B, C1orf35, HRH4, EPS8L1, MTO1, HSPBP1,
SRRM1, PCDH11Y, CTD-2521M24.4, LTO1, MRPL41, LY9, CAPS, LRRIQ1, TMEM156, ZNF273, DALRD3, CTC-479C5.12, WHAMM, ANAPC16, MYCBPAP, FAM110D, LRRC69, NPIPB3, GTF2F1, CARS2, VPS53, NEK5, OR7D2, MRNIP, TVP23C
